Gene list: abnormal sympathetic neuron morphology
Species: Mus musculus (genes given as human orthologs)
Database: Harmonizome dataset MPO Gene-Phenotype Associations
Description: any structural anomaly of any of the neurons of the part of the autonomic nervous system that innervates smooth muscle, cardiac muscle and glands and mediates the body's response to stressful situations (Mammalian Phenotype Ontology, MP_0001025)
Link: http://www.informatics.jax.org/searches/Phat.cgi?id=MP:0001025
Set type: phenotype
Association: gene-phenotype associations from phenotyping studies of knockout mice
Measurement: association by various assays depending on phenotype

Genes (10):
ARTN, BCL2L11, EGR3, GFRA3, RET, FFAR3, SOX10, CASP2, BAX, BCL2
